regulation of histone H3-K9 acetylation
Homo sapiens, miEAA, miRPathDB GO Biological process mature

microRNAs (5):
hsa-miR-145-5p, hsa-miR-146a-5p, hsa-miR-27a-3p, hsa-miR-624-3p, hsa-miR-26a-5p
